Organism: Homo sapiens
Source: Enrichr library Rummagene signatures
Set type: gene sets mined from supplementary tables of open-access papers
Resource: https://rummagene.com/

Labelled down (86):
ABHD5, ACTB, ACTG1, ANKRD13A, ANKRD2, ANXA5, ATP1A1, C3, CALU, CCL2, CD163, CD44, CD68, CLIC1, CLIC4, CNN1, CYP1B1, DCBLD2, DLG1, DNAJA4, DRAP1, ELL2, ENO1, FADS3, FHL1,
FLNC, FN1, FOSL2, FSTL3, HSPB1, HSPB7, IFI30, ITGA5, KCNIP2, KRT8, LDHA, LMCD1, LRRC59, MAP2K3, MPDU1, MSN, MT1X, MT2A, MYH6, MYH9, NAMPT, NME1, NUDT4, OSMR, OTUD1,
P2RX5, PEA15, PLA2G2A, PLP2, PSMB6, PTPN1, RBPMS2, RPLP0, RPLP0P6, RPS17, RPS2, S100A11, S100A8, SERPINA3, SERPINE1, SLC38A2, SLC7A1, SPP1, SSR3, TFRC, THBS1, TIMP1, TNC, TNFRSF12A, TRIB1,
TRIM55, TUBA1C, TUBA4A, TUBB, TUBB4B, TUBB6, USP12, XIRP1, XIRP2, XRCC4, ZYX

Gene set: PMC8767007-Table 1.XLSX-DOWN CVD-GSE26887
Study: PMC8767007, GSE26887
